Organism: Homo sapiens
Source: Harmonizome dataset CTD Gene-Disease Associations (part 1 of 2)
Set type: disease
Association: gene-disease associations by manual literature curation
Measurement: association by literature curation

Genes (5567):
SLC25A37, IGF2, SOD2, TNFRSF10A, TNF, HAMP, HP, SLC40A1, EPO, PARP1, MTHFR, REN, ASPG, PRL, SLC46A1, IFNA2, AGT, IL2, IL3, GSR, PTH, CSF2, CSF3, CASP3, BCL2,
BAX, IL6, CDKN1A, TP53, CCL2, CAT, IL1B, IFNG, VEGFA, CASP8, JUN, ABCB1, AKT1, BCL2L1, TGFB1, FAS, FOS, HMOX1, MAPK3, IGF1, RELA, PTGS2, CYP3A4, MAPK1, CCND1,
CASP9, ALB, VCAM1, CXCL8, ABCC2, CDKN1B, NOS2, ICAM1, EGR1, NFKBIA, DDIT3, GADD45A, GSTP1, PCNA, MAPK8, EGFR, MYC, NR3C1, H2AX, NFKB1, IL4, BIRC5, SERPINE1, TYMS, FASLG,
TNFSF10, MMP2, F3, CYP1A1, IL1A, ABCC1, PPARG, CCNB1, IL10, MPO, RB1, IGF1R, CDK2, CASP7, CD44, ALDH1A1, BID, NOS3, MMP9, MCL1, CYP1A2, APP, HIF1A, DUSP1, TNFRSF10B,
NQO1, CCND3, CASP6, ABCG2, CTNNB1, LEP, XIAP, COL1A1, GSK3B, SOD1, NFE2L2, GPX2, CDKN2A, ATF3, MMP1, MAPK14, BIRC3, MDM2, TYMP, ABCC3, CXCL1, CYCS, BTG2, MGMT, FGF2,
HSPB1, CDK1, POR, CEBPB, BBC3, ACTA2, STAT3, MAPK9, G6PD, CCNA2, GSTM1, STAT1, E2F1, SPP1, EDN1, TFRC, S100A8, CCNE1, MT1A, EIF4EBP1, MT2A, IGFBP3, EGF, SPARC, TLR4,
AIFM1, BCL2L11, HSPA1A, CFLAR, GPX1, ERBB2, HRAS, FN1, PMAIP1, NR1I2, CYBA, CXCL2, COL1A2, FASN, BIRC2, CCND2, CLU, TRIB3, RAD51, INSIG1, CHEK2, CD14, CD36, BAK1, ANXA2,
TOP2A, GDF15, CYP2C9, BAD, GCLC, CDK4, GADD45B, VIM, CP, GSTT1, CASP2, SP1, BNIP3, ERBB3, C3, BDNF, CTH, PTK2, IFITM1, TNFRSF1A, SLC7A11, ASNS, PIK3R1, IER3, IRS1,
ACO2, MKI67, ABCC4, KRT8, HSPA8, CALR, ID2, GPT, CYP1B1, ODC1, UNG, TNFAIP3, PPP1R15A, TIMP1, HSPA5, GPX3, SLC22A7, PLAT, DDIT4, CDC25A, ABCA1, CDH1, PPARA, PRC1, RAC1,
G0S2, IKBKB, SRC, ALDH2, IGFBP5, LOX, ALAS2, PRNP, S100A9, G6PC1, ITPR1, UBE2C, GSTA4, AURKA, COL3A1, IL18, EDNRB, CCNG2, IL1RN, GLUL, ME1, GJA1, THBS1, NPPA, MTHFD2,
CYBB, BTG1, KLF4, HMGB2, NUPR1, SGK1, CYP2E1, SLC3A2, CXCR4, CASP1, XBP1, CCNG1, UGT1A1, MAP2K2, CTSB, F2, ADIPOQ, ACHE, MAP2K6, MSH2, RRM2, CCN1, ATF4, ANXA1, CCNB2,
ATM, CAV1, GCLM, TXNRD1, RGS2, LDHA, SERPINB2, UCP2, PRLR, MTOR, TIMP3, STMN1, TK1, CCNE2, TNFRSF11B, XDH, SLC22A8, LHB, CXCL10, APAF1, SELE, BMP4, CXCL12, CKB, PRKCD,
SLC2A2, MAP2K1, GFAP, CCL3, IGFBP1, CREB1, CCN2, CYP3A5, NRP1, MCM2, NAMPT, CEBPA, TXNIP, CCL5, GAPDH, CD74, UGT1A6, DPYD, SLC7A5, TF, MAP1LC3B, CALD1, CDKN1C, PLA2G4A, FABP4,
BACH1, LDLR, TFAP2A, BCL6, HMGB1, SLC2A3, ATF5, TAGLN, HERPUD1, SLC22A5, PLK1, HSP90AA1, FKBP5, RARA, SREBF1, ADM, CRYAB, MMP13, CRP, FDFT1, NGF, PPARGC1A, SLC2A1, TERT, FTH1,
NPPB, GADD45G, KLF6, LCN2, ATF2, MAPT, HMGCR, SAT1, DNMT1, CES2, HADH, NOX4, CDK6, PMP22, CCL20, GAMT, APOE, HSPA9, MAP3K5, TIMP2, ATP2A2, MAP2K3, HSPA1B, BRCA1, CBR1,
TPD52L1, VDR, PRKCB, F2R, SLC11A2, ASS1, CDKN3, SNCA, KRT18, APEX1, ATP1A1, SPHK1, FYN, IGFBP2, DIABLO, ENC1, AKR1B1, FHL1, NR1I3, SCD, APOB, HNF4A, LAMC2, IRF1, BECN1,
CREM, EP300, HBB, DKK1, PTEN, ACTB, TNFRSF1B, CREBBP, MT-CO2, LPL, COL4A1, IL12B, ABCB11, HSPD1, SLC22A2, IFRD1, B2M, EEF1A1, SLC30A1, HBEGF, CDC42, DHRS3, MMP3, CDKN2C, NPY,
MAP2K4, RUNX2, RPS6KB1, PTGS1, MAOA, PPP2CA, NEDD9, CHAC1, RHOB, NCF1, CDC20, FLT1, CASP4, RELB, ANXA4, WEE1, VLDLR, KIF20A, S100A10, CTSL, LYN, ECHS1, CYP27A1, HSF1, CDC25B,
SLC22A6, PECAM1, EPHX1, IL12A, JUNB, AR, XRCC1, KLF5, ADAMTS1, PLSCR1, TCF7L2, DHFR, S100A4, KRAS, C1S, PON1, PRDX2, CHEK1, HDAC1, IL15, ECI1, IGFBP4, CD68, GSTA1, LGALS8,
RAF1, LPIN1, FOSL2, NR2F1, CPT1A, ERCC1, SRXN1, ALDOA, JUND, ACO1, SDC1, CKM, NDUFS1, FTL, CITED2, PDGFRB, DNAJB9, NES, MCM7, GJB1, NUSAP1, MCAM, CTSD, PDGFB, TGFBR2,
SLC29A1, MARCKS, SQSTM1, NCF2, FOSL1, VDAC1, TGFB2, FGF1, SLC22A1, INS, ISG15, SERINC3, KAT2B, TNFSF11, PSAT1, COL18A1, SFN, DBI, GEM, TMSB10, SLC39A8, S100P, ALPL, NDRG1, PHLDA1,
GSTA2, FSHB, ARL6IP5, NIBAN1, POMC, MBP, INHBA, PTTG1, CYB5A, DUSP10, CUL4A, RBM17, ALAS1, PCK1, ESR1, TNFAIP6, PSEN1, HMGCS2, EIF4A2, RFC3, TFPI, PDIA4, TGFA, EPOR, PIGA,
TXN2, ALAD, SLPI, CLGN, LMNB1, PRKCZ, GHR, HGF, ATP7A, XRCC5, S100A11, PCK2, HMGCS1, TMSB4X, BCL2L2, RRM2B, MAP4, H4C3, ATP5F1D, PELI1, UCP1, PF4, PHLDA3, KDR, MT1X,
AKT2, ANGPTL4, BHLHE40, ELOVL6, ABCC5, TTK, FOXO1, FANCG, SKP2, GPNMB, BTG3, ACKR3, TRAF2, P4HA1, CDC6, ETS2, SDC2, VCAN, LGALS3, RPS6, ACE, BCL2A1, EZR, MGP, RIPK2,
PRKCA, RASSF1, DUSP4, KIT, SLC2A4, POU5F1, TGIF1, SESN2, TMEM97, MSMO1, MAFF, PKLR, SERPINH1, ZWINT, EIF2AK3, CSF1, GLS, GOT1, GPX4, PSRC1, NUCB2, BAG3, UCHL1, MT-CO1, PKM,
INSR, AREG, CDA, ARHGDIB, ITGB1, DCN, JAK1, GAP43, TNFRSF12A, PLAU, CFD, MAD2L1, PON2, SHMT2, COL4A2, CDK5, TNFSF9, CCNF, MSH6, BUB1B, SLC16A1, TPI1, RRM1, NFKB2, TKT,
IL23A, TFPI2, SULT1A1, MVP, PGD, LAMB1, SRGN, ANXA5, CHUK, NR4A1, NOL3, ACACA, SHMT1, TGM2, TLR2, SLC12A3, FOXO3, KEAP1, HLA-F, BLM, SQLE, SMAD7, RXRA, TXN, EGR2,
EMP1, BNIP3L, CENPF, RAD50, FADS2, S100A6, GFRA1, GAS1, COL6A3, ITGAM, CIDEB, CSE1L, PNRC1, PHLDA2, LIG1, KLHL24, SPTAN1, CAPN2, TSC22D3, PTHLH, TMPO, TPM3, TRIB1, TNFAIP8, IER5,
AFP, IQGAP1, CYP2B6, ATP5F1C, GSTA3, REL, IL27RA, FKBP11, KIFC1, PPL, TUBA4A, MDK, OCLN, NFE2L1, GBP1, WNT5A, SDHC, LAMB3, GATA3, PRDX6, LGALS1, SLC1A5, LMNA, TOB1, ZEB1,
UROD, ACADM, GGT1, FKBP1A, CKAP2, EEF1G, BARD1, LMCD1, PAICS, SRM, EEF2, TAP1, BUB1, MCM4, CD40LG, CAPN1, TH, PGK1, CX3CL1, NREP, NASP, NOX1, PAWR, XPC, TFDP1,
KYNU, ACTG2, TTR, DNAJB1, IL5, ALDH3A1, HSD17B4, BRCA2, KPNA2, ITGB2, BGLAP, BAG1, MAP3K7, CRIP2, PLAUR, ERBB4, ATP1B1, CCN4, FBN1, BMP7, TSC2, GNAI2, CASP12, FOSB, PDIA3,
JAK2, GLRX, SESN1, FCGR2B, GSTM3, CDKN2B, DUSP6, ADRB2, MLLT11, ATR, ADD3, VWF, SOX4, IFIT1, BMP2, TPM1, OPTN, BCL10, PRDX1, SIRT1, BMAL1, SLC25A4, HTRA1, EPCAM, ANXA3,
CYP26A1, CXCL3, TUBB3, GAST, HPRT1, ACSL1, GPR137B, IL1R1, EMP3, CHAF1A, FBXO32, ITGA2, MFGE8, TPX2, TJP1, COX6A1, TNNI3, NBN, PDPK1, GSTA5, GSTM2, PDGFA, MAP3K1, EDNRA, DCXR,
TP53INP1, GLA, F8, NFKBIB, CALB2, TANK, TPMT, GSN, PPARD, SORD, RBL1, SYT7, PDIA6, CD9, SELENOP, IL2RA, RAMP1, EIF4A1, CYP2D6, STAR, SLC67A1, CD55, CBS, ALDOC, PDGFRA,
ATP7B, IL11, DAB2, CYP19A1, DGAT1, SLC20A1, VASP, PLG, BSCL2, RPA1, RRAS, DTYMK, ARG1, CD86, ASPH, ZBTB16, IDH2, FGA, OGG1, CD40, PCCB, TAC1, IL13, ITGAV, OLR1,
DUT, DAXX, RSRP1, XRCC3, ANKRD1, CDC25C, NFIL3, CLDN1, CYP11A1, THRA, EIF2S1, NEK2, APOA1, MAP1B, CD59, FDXR, IDH1, AGTR1, CDC37, TCF7, CCL11, HSPE1, VGF, XRCC6, MMUT,
HPCAL1, IL17RB, SEMA3C, CYP2C19, AKAP12, ECH1, GUSB, MT1G, TNS1, SLC16A6, AURKB, HNRNPA1, SLC31A1, IREB2, SLC27A2, PPBP, RACGAP1, ARF1, DLC1, CD38, DUSP3, DENND5A, MMP14, FGFR1, TUBB,
AHCY, TFF3, DPP4, STAT5A, WT1, RBL2, BIN1, TGFBR3, FST, CALB1, WARS1, TRAF1, SNAI2, WIPI1, PIR, ALDH6A1, KIF23, AQP3, MFN1, NDUFS3, NDUFS8, KRT19, MYH7, H6PD, CLDN7,
PTH1R, LTA, FKBP4, DFFA, UBE2I, RGS4, PBK, ERRFI1, GH1, MCCC2, ID1, SERPINA3, MALAT1, MLH1, ANGPT1, CYP2C8, MAP4K4, DBF4, SOX18, UQCRC1, HTRA2, UBC, CXCL5, OGDH, CD69,
BACE1, KIFAP3, C1QA, PDK4, THRB, TM4SF1, PABPC1, DUSP2, LIMCH1, PPP1R2, ACLY, GPAM, CPT2, GCK, CCL7, NEFL, KIF2C, DDB2, AGR2, DBN1, BCAR3, NCOA7, IFI6, DYNC1H1, SLC2A9,
AXL, NHERF1, NFAT5, CD47, BUB3, TM6SF1, SMAD2, CD80, GLDC, CHI3L1, RRAS2, FADS1, BCL3, HBP1, SLC1A4, LIF, HES1, AKR7A3, GALM, LYPLA1, INA, COX7B, HMOX2, AK4, SMAD4,
PAX6, MUC1, MYBL2, EIF1AX, SBNO1, TUBA1A, UGDH, HSD17B2, VEGFC, XPA, BCAT1, TIPIN, ARHGDIA, FANCD2, LAMC1, NAT1, ATF6, DNMT3B, HSPH1, NFIB, ARG2, CORO1C, YES1, SIVA1, ABL1,
HSPA2, GRIN1, PLS3, PDLIM7, KCTD12, FOXP3, COX17, GSPT1, PRKCI, BST2, SLCO2B1, GPD1, ISLR, DYM, MCM6, SLC4A4, AS3MT, SMC4, ATP8B1, CKS2, SOCS2, IL1R2, UPP1, FGF21, CYP3A7,
ATP2B1, DECR1, CD151, NOS1, ZNF552, GSS, AHR, ENO1, CALM1, HSD11B2, KIF15, SORT1, ANGPT2, ZFP36, EXO1, RBP1, IL6ST, GGH, PFKFB4, PKP2, GAS7, ATP5ME, NDRG2, DNAJC3, MARS1,
AHCYL1, CTSH, IGFBP7, ARNT, ID3, ERN1, LEPR, RORA, CANX, PTX3, HSD3B1, DKK3, DMAC2L, PDCD5, NPR1, SLCO3A1, PCOLCE, CYC1, MYD88, NPM1, CSNK1A1, TCF19, TMTC2, SLC44A1, KDM4B,
SATB1, PPP3CA, NR3C2, KLK3, CAMK2D, LAMP2, RBBP4, GRB2, NBL1, LRRFIP1, EED, PRR16, ATP5F1B, CXCL9, FABP3, MCM5, NRIP1, SPTBN1, CYP4A11, NRF1, FBXW2, OAT, GUCY1B1, FBLN1, FABP5,
CCAR1, WDR26, TIMM23, ABCB4, KLF2, ZFAND2A, HDAC4, CLIC1, PERP, CCPG1, FNBP1, HSDL2, DRD2, SRD5A1, MGLL, ITGB5, CLK1, MT1E, COL5A2, POLB, CSRP1, TNFRSF19, PGF, EIF5, GATA4,
SELL, TRIM38, DDC, MAPK13, SP3, DICER1, UQCRC2, KIF3A, EVL, PC, NCOA3, KRT5, CRABP2, CYP27B1, STC1, MX1, NRAS, FOXA2, SERPINA1, NR0B2, PRKDC, CBR3, NCOR1, MYB, ITGA3,
DSC2, TGFB3, E2F3, ST3GAL1, CYP26B1, ELN, SMOX, HMGA2, EFNB2, MTTP, PTPRC, NDC80, RARB, MIF, PELO, DNA2, HSPB8, EIF2A, ADAM17, PSAP, GPER1, ACADL, SFTPB, POSTN, HSD17B12,
ACAA1, EIF3B, CARS1, CDK7, TSHB, NTRK2, CD81, RHOBTB3, MAP2, TFAM, SLC19A1, NME1, CALM2, IFI30, QSOX1, CCNC, CLCN3, EIF1, IFITM3, APLP2, HAO2, MXRA7, MT1M, COL2A1, HSP90B1,
RAN, KRT17, CD83, TACC3, APOA4, PLIN2, ADAM19, RFC2, CTBP2, ARL4C, HIGD1A, CHD2, NDUFA3, SLBP, CPNE8, SOX9, TOP1, MXD1, SERPINE2, S1PR1, MPC2, MME, CD3E, RNF34, SFXN3,
TRIM2, KRT7, LSP1, RBPMS, ARRDC3, PML, PNPLA2, SERPINB1, CD34, TAX1BP3, NR1H3, ARHGAP19, TP53I3, SLC23A2, RPL6, ENDOG, GPD2, SPON1, RAC2, EIF5A, TP73, SOCS1, CA2, PLPP3, TFF1,
TRIM24, MACF1, LHFPL6, CUL3, DCAF8, REST, MAGED1, PEX3, MBD4, PHLDB2, HPGD, ENO3, MCM10, TGFBI, GDNF, PPP1R1B, PTK2B, COX5A, PSMD12, ISYNA1, CEL, CD8A, WSB1, GBE1, ZBTB20,
MET, ESR2, YWHAE, IRS2, LDHB, CEACAM1, EPHX2, CADPS2, SCN1B, NEK6, A2M, MYO6, MAD2L2, DST, BAMBI, LOXL2, ATP6V1A, CRYZ, PKNOX2, FAM171A1, LY6E, INHBE, RALGPS2, CDCA3, FHL2,
ANPEP, KNG1, IDI1, GRN, TSC22D1, FGFR3, ZFP36L2, CROT, TPD52, UMPS, FKBP1B, PTPN3, FZD5, REEP6, IFITM2, MBD1, EGR3, MYH6, GCH1, NRG1, S100B, MYADM, INPP4B, TFB1M, SUV39H1,
NDUFS2, DEPTOR, PPM1G, CFI, CD24, OLFML3, RACK1, ESPL1, GINS2, FMO2, VCL, FABP1, PDK1, WRN, SLC22A3, PRKAA1, SCARB1, LTF, MT3, FUBP1, UBE2D2, NR4A2, GLO1, OGT, AK2,
DNAJB4, MELK, PA2G4, SLC25A36, RFC1, NIPSNAP1, COBL, SEM1, TFAP2C, LTBR, CCNA1, NT5E, CLDN4, SOD3, MTUS1, GRB10, PLK4, ELF3, NFKBIZ, ATP5F1A, ALOX5AP, LBP, AKR1C3, E2F8, TRIM26,
CREB3, P2RX4, ANP32E, DAPK3, GRINA, KCNK1, ATP5F1E, SLC19A2, EI24, TCF3, PLCE1, RHOQ, SEPHS2, PDXK, IL13RA1, TMPRSS2, KDM2B, BORA, CIT, GIPC1, PRDX3, RBP4, AOX1, KITLG, ACOX1,
TRADD, ISG20, SLC38A2, RPL3, MYCN, SNAI1, SET, NME4, IMPDH2, ALDH9A1, F5, EIF4B, GBP2, AKR1C1, TNC, NDUFB7, UGGT2, RNF144A, TEX261, TMEM106C, CD58, SEC14L1, THNSL2, SDHD, CLN8,
PBX2, PARP2, FAIM, USP3, IGF2R, ROCK1, EPHA2, ERCC4, FBXO5, POLA1, MYH10, ELOVL5, KLF9, GART, ATAD2, ATP5PO, RIOK3, CTTN, STK17B, TRAP1, RAD23A, CCS, MYO5A, HMMR, PLK2,
LITAF, CST3, PROC, SELP, ERCC2, APCS, SERPING1, DRD1, TAFA5, XPNPEP3, MRAP, NEK4, MFN2, TRA2B, SRI, GPM6B, NTHL1, SDC4, MYL9, EFNA1, RASA1, SERPINA6, GARS1, PINK1, IFI44,
AK3, EIF3A, EIF4G2, TMT1A, MTHFD1, RUNX3, GPSM2, PTCH1, PLTP, RSAD2, CPE, ADH4, UBE2T, OSBPL10, SPP2, SOCS3, PDE4B, STIP1, FBP1, UGCG, SLC1A2, PECR, FANCI, MXI1, AGRN,
ABHD4, SLC7A7, DHRS2, HBA1, DDIT4L, STAT4, CSNK2A1, GCNT3, SSX2IP, FLRT2, ABCB6, ABHD3, GALNT10, EIF4EBP2, MAP3K4, ANKRD11, NDUFS5, GRB7, ZMYND8, PFKFB3, HSD11B1, MUCL1, PTPN11, GSTZ1, HTATIP2,
STAT6, SLC8A1, SLC39A14, PLK3, SLC6A6, GLIPR1, GCHFR, CTF1, OGA, TPP1, FBLN5, CMBL, ALOX12, ATP2B4, MASP1, STK39, HNRNPM, AMFR, NT5C2, SLC2A6, ALOX5, RAB17, DNAJC10, MATN2, NPAS2,
EFEMP2, NFE2L3, ARHGAP5, LY6D, SEC62, PLA2G2A, HK2, STC2, SYNCRIP, RND1, NAP1L1, SLC22A4, ZFP36L1, SLC25A20, BCHE, SMPD1, DCT, RGS1, NFKBIE, CDCA7, H2BC21, IRAK2, IFNGR2, TAT, NEDD4L,
HOMER1, NUCLEOLIN, CXCL14, LPCAT1, XRCC4, NFATC4, BAIAP2L1, MPZL1, PRDM2, ZFAND5, MYOG, GPM6A, CBX6, ACAA2, LAD1, CHD1, PLCG1, TMEM47, SORBS1, GPC1, ERO1A, NID1, CXADR, CSAD, IL10RA,
PGM1, TOP2B, SLC22A12, LIPG, SUCLG1, UGT2B17, FDPS, HSPA1L, THY1, HNRNPA2B1, DUSP5, RHOA, KCNH2, TSPAN31, OLAH, ULBP2, GRB14, PCDH7, MRE11, MAP3K6, HK1, CDCA8, FGF9, CENPE, RTN4,
ADRB1, MAPKAPK3, TCF12, CENPM, TUBG1, TJP3, H2BC4, WNK1, ACVR1C, HGD, COLEC12, CBFB, RAI14, PCCA, BHMT, IL33R, PLCL1, CSRNP2, RHEBL1, CHFR, PUS3, PDE8A, SAMM50, QKI, TGIF2,
THBD, PFKP, IL17A, MAP3K8, COX4I1, BOK, MT1F, RAMP2, GRPEL1, RETSAT, PPM1D, PGRMC1, CALCA, SERPINB8, LYZ, NMT2, MYOD1, TSHZ1, RPL32, SARS1, NDUFA5, MCF2L, ATP6AP2, MAPK7, FMO1,
MYLK, NR1D2, PPIA, DBP, SHC1, ENTPD5, CDH13, SLCO2A1, PRKACB, PHGDH, GSTO1, PER2, HCLS1, CSTF2, SLC25A24, NDUFB3, SLC25A11, SMC6, BCL2L12, PYGL, BTBD3, AQP1, DAG1, CAV3, CPD,
ATP5MC3, ANKRD10, KRT23, MAPRE1, TARS1, HINT1, NPC2, PHYH, IRF9, GNAS, HSPA4L, ALCAM, CRH, PDCD4, PTP4A1, SHANK2, KNTC1, HNRNPR, SLC47A1, COCH, TMEM158, SDHB, FXYD3, ITGB3BP, NUDT4,
ARHGEF3, CLTC, MEX3B, ARAF, NGEF, RFC4, ACOX2, IHH, ANXA6, TDO2, SIK1, IVNS1ABP, RAB31, FEN1, SBSPON, WNT10A, FANCL, HNRNPC, SLC25A23, TOR1A, DEPDC1, NAA38, LAP3, SLC5A5, PLD1,
SULT2A1, SYP, RGS16, SLC6A2, SLC2A5, WAPL, YTHDF3, DLK2, ITGB6, PAFAH1B1, DNAJB6, RYR2, CYP7A1, RPS6KA1, IFIT2, AADAT, UBE2L3, ADAMTS5, MERTK, MGST1, AVP, DNAJA1, PIK3CA, PIM1, CFTR,
ITGA5, ETS1, IL6R, ACTA1, PROM1, ACSL3, CRADD, KPNA1, ACIN1, PJA2, QPRT, PPP2R5A, SLC25A19, TIMM13, CCL22, SOX17, RPS19, ATG5, FOLR1, EXOSC2, SPTLC2, MEST, CYLD, SLC25A3, OAF,
KCND2, DHCR24, LGALS3BP, CAPG, NQO2, RBM3, ATRX, DMD, ACOT1, UNKL, LRRC47, FLNB, DEF6, OGFOD1, ZBTB24, SNRPF, TUBGCP3, FCHSD2, PLLP, CEP57, PEX19, GFOD1, RRAGC, NAIP, SPATA20,
RAD17, PIP5K1B, CD2AP, JPT1, EHMT2, EEF1A2, CD52, APOM, TRIM16, CD274, CLIP1, EEF2K, TLR3, ACSL5, FGF7, ADA, THRSP, F10, SLC12A2, PCSK9, P2RX7, NOLC1, LUM, SLC16A3, RNASEH2A,
ACY1, PRKD3, DDX5, SNX10, TRIB2, UBE2B, RPS6KA2, H4C16, SRSF3, PPP1CB, UBE2J1, PRMT2, ONECUT1, GALNT7, ATOX1, RRAGD, BBS4, CYP24A1, EHHADH, EPAS1, CNR1, CERS4, UTP3, LARP4B, RBM19,
CEBPD, SFRP2, CLIC4, NUF2, SHH, CD63, ALDH7A1, ENPP2, PPAT, ADAM9, UBE2L6, FBXO30, ABHD2, STX3, TRPV6, NFATC3, ELK1, GAD1, HOXA5, ETV6, SUB1, KDM1A, SLC14A2, TCEA3, MR1,
TOB2, CLK4, TRIM22, IL32, NUMA1, RFTN1, SGK3, SLC16A2, MSH3, PEBP1, PTPRF, HNF1A, MTR, CES1, ABCC6, ORM1, HDAC3, FZD1, COTL1, DDR1, RANBP1, CDT1, CIDEA, OSMR, PTGER2,
BDKRB1, FMO5, CFB, IGSF11, ABHD14A, NTS, AKR1C2, CCL4, FOXN3, EOMES, IFI35, FAM20C, RGS17, PIP4K2A, TNRC6A, UQCRH, DNAJB5, STK4, LZTFL1, STK17A, ARL5B, LTBP2, MOCOS, COMT, GSDME,
SDS, PCTP, PMEPA1, ASL, BMP1, SFXN1, ST13, COL7A1, GZMA, DDX17, IL16, SLC7A1, MAPKAPK2, APC, ACADVL, TGM1, LCK, HAS2, PLCB1, LSS, MMP7, SELENBP1, RXRG, PTGER4, SCD5,
SMAD3, IL33, TEK, IL7R, PPIB, COL6A2, FADS3, GPRC5A, NET1, RPS3A, MDM4, SPRR1A, PTPRK, PPP2CB, PIDD1, MAPK4, SMAD5, PAFAH1B3, MMP16, IDH3B, PLXNB2, TNFSF13, EML2, EHBP1, NCF4,
BNIP2, EIF2B4, ASRGL1, SNAPC1, RNF125, LPAR6, HIPK2, S100G, TMEM185B, THG1L, PCSK6, YWHAH, MKNK2, PDHB, CYP8B1, GK, CSNK1D, SPSB1, TBL1XR1, SLCO4A1, SLC25A5, RPL23, NFIC, ADCY9, LHX2,
PKIA, AQP2, MYBBP1A, LRPAP1, CALML4, TRIM28, PMS2, GALNT3, CRYAA, BMP5, GCAT, MGST2, NR2F2, RUNX1, MIR21, ABCG1, NOTCH1, GRK5, SLC5A3, ANK3, PBX1, TIMELESS, SLC25A1, BPNT1, MOK,
KRT6A, CCDC6, PRUNE1, TMX4, DNAJA3, COX11, NDUFA9, FBXO3, WTAP, GAK, NDUFA10, MIS18BP1, ATG3, SUGT1, COL6A1, F2RL1, ERP29, ALDH1A3, TNFRSF9, PARK7, HAVCR1, GLRX3, ACAD9, CSNK1E, IFI44L,
DEPDC1B, RBM14, WNT11, ZC3HAV1, GRIN2B, GSTT2, STOM, RFC5, PIK3R3, HRK, SLC39A10, KIF22, ATF1, CAD, TREX1, IFNA1, DAP, GINS1, CCNL1, CEBPG, PLOD2, RNASE4, RASD1, SCP2, LIFR,
TGFBR1, DRC8, KCNMA1, IKBKG, MMP10, PGAM1, TUBB6, RRAD, HLA-G, CHIC2, TMEM107, SDAD1, ABCA3, CHDH, SEPTIN6, PRRG4, CGNL1, ATP5PB, STX12, GOLGA8B, DCK, SLC13A3, FSTL1, ANKRD12, CACNA1C,
KLK1, SLC31A2, CAMK2G, MIR34A, MAN2A1, SEC31A, PMS1, CDC27, PCYOX1, FUCA1, LRBA, RTKN, NCOA2, DAPK1, P4HB, AGTR2, BIK, CAMK2A, WFDC2, RAD51C, CTNNA1, COL12A1, AMACR, HNRNPH1, ESD,
ATP1B3, MSN, PDLIM1, KPNB1, RAD23B, ILK, PALLD, CPN1, EXT1, KIF4A, CDC14B, MYO1E, H2BC5, HEXA, MT-ATP6, PCLAF, OSBPL1A, KLF13, ACOT4, SELENOM, EGLN3, IFIT3, LEF1, SCNN1A, TPD52L2,
RASGRP2, APBB1IP, MRPS12, TRPM6, SIAE, PBX3, ARHGEF12, RO60, AP3D1, NANOS1, RBM15, SLC25A12, DMTF1, PGR, UGT1A9, NAT2, ANP32A, LOXL1, TRAF6, FOXQ1, PTPRD, SORL1, BGN, CISH, CDO1,
BLVRB, CYFIP1, NEUROG1, UTP25, PTPDC1, ITGA2B, NUCKS1, FANCC, PARD3, RGS10, ABCA5, GTPBP2, PSD3, NAB1, FAM107A, PEA15, ITGB3, ENO2, RET, PTGES, VHL, ERCC5, AQP4, SDHA, NOCT,
YWHAZ, ENPP1, PSME1, GOT2, VPS13B, SLC6A20, NDE1, FGFR1OP2, OBSL1, ULK2, HDAC9, PREPL, ARHGEF6, NFX1, POLR1H, SAXO6, LILRB4, ELMO1, MOV10, SAC3D1, TNFSF13B, ABCB10, EIF4H, HELLS, SLC9A1,
PSMB2, BRIP1, SLK, RAB27B, USP18, TXNL1, MKNK1, CDCA5, NUP153, NPHS1, F12, CSTA, EDN3, PEX11A, GNB2, CSNK2B, TRAF3, HMGN3, HMGN2, GPLD1, ATXN1, CSRP3, CAMK4, MBNL1, PTPRE,
POLR2A, MYOF, DAP3, FADD, HMG20B, SLC22A13, RND3, IRF7, RPSA, CYP7B1, NKAIN1, AGAP3, KBTBD2, APOBEC3C, YWHAB, PRMT1, SRSF2, E2F2, GREB1, SMC2, TDG, MND1, CBLL1, NTN4, PCBP4,
EDN2, CUX1, SPTBN2, HHIP, HLA-E, PGM3, PFN1, CSTF3, SH3YL1, HAX1, FLOT1, EXOC6, MYL1, SPR, CPSF6, XAF1, DNER, AKAP10, NETO2, FPR1, COX6B1, ACP3, MYH11, SLC12A1, ABHD11,
RBMS1, CSTB, PER1, ASPM, LCAT, TSPO, AKR1B10, PTGIS, SLC7A2, SLC5A1, FOXM1, MAF, ABLIM1, SOS1, DHX9, RARRES2, PLXNA2, UBE2H, NDUFA7, H1-10, PSMA6, MAP1LC3A, RRBP1, ARHGAP18, HJURP,
RPL22, RXRB, ACAT2, HEXB, ACP5, APOC1, TST, NCAPH, NCOR2, NTRK1, IDH3A, CXCL11, USP2, DLGAP4, UBA2, TCEAL9, NRIP3, SKI, SLC13A5, POU3F1, PGM2, IL18R1, EVI5, SH3BGRL3, HEXIM1,
AP2M1, CERT1, PHTF2, MARCHF6, BLTP3B, SNAPC5, NUDT18, APOOL, GATA5, PPP3CB, UBA52, PLEKHF1, TSLP, NAV2, SLC7A8, CCNH, ANXA7, SGK2, IL2RG, ARRDC2, TYRP1, P4HA2, PZP, SON, NRTN,
SPINK1, SQOR, TOPBP1, SPC24, TNFRSF11A, GTSE1, MYO1B, SHCBP1, ASF1B, C5, UGT1A7, SLC6A4, KDM1B, NEFM, TCF4, HDC, NCOA1, CLINT1, KIFC3, EPRS1, MECOM, MPZL2, CLPX, AGPAT4, SLC16A4,
SNRPA1, PRODH2, TRIAP1, HDHD3, TMEM98, BAZ2B, GPHN, ACER2, PSMB3, CDCA2, PROCR, DEPP1, AOC1, PRKAA2, NINJ1, CLDN3, PIK3CD, IL7, CPS1, SH3KBP1, DACT1, APOH, ETV4, C1R, RABGAP1L,
RDH11, MTHFD1L, KDM3A, PTPRG, ORC1, RECQL4, PPM1A, ETFDH, PRKCE, EREG, MAOB, MSR1, SDF2L1, GRIA2, HADHB, ANLN, HSPA4, GOLGA8A, SKA2, SSBP4, DIS3, MIR29C, VWA1, DES, ABHD17A,
SH2D3C, MAST4, SPAG1, GPR107, SLC39A9, EFNA2, SRP19, GAL, CYB5R2, COL4A4, MIR222, VPS4B, RNF113A, RAB34, USP48, RGMB, CYFIP2, PDP1, VAV3, HACL1, PLP2, OXCT1, BAAT, PSIP1, UGP2,
CCR3, PNPLA3, EFNB1, PDSS1, ALG2, GP1BB, AFAP1, EPC1, HYAL1, BTC, ZCCHC2, NKX2-1, SLC25A15, MAX, MYH14, RPS27A, SCAMP5, ELOVL7, PAM, PSMA4, RPS6KA3, PLAGL1, HHEX, PTGR1, EVI2A,
NSD2, FANCA, BBOX1, RGCC, GAB1, MMD, FXYD5, VAT1, SPARCL1, PPP1CA, NCAPD2, IQGAP2, NGFR, RARG, NCAPG, DHCR7, FBL, KLK6, NFATC2, TRERF1, NDC1, UAP1, DIDO1, EPSTI1, LGALS4,
DNASE1, RGL1, SEPTIN4, AGTRAP, KHDRBS1, TBL1X, CUL1, PLEKHA5, ECI2, CCNT2, WIPF1, SYT12, COL13A1, NTF3, MIR214, DCAF4, IL20RB, PHC2, NEK9, NELFA, MRM2, SPPL2A, PMF1, REPS1, BICC1,
ATP6V1F, RBM34, IFT20, TNFRSF18, POLR2E, TMEM40, SLC9D1, CKS1B, EBP, ALDH1B1, ASAH1, GNAI1, TUBB2A, HFE, PRIM2, EMP2, CBX5, CAVIN3, TRAF4, ITIH4, CACYBP, CDKN2D, RBBP8, PRKCH, EIF4E,
PAPSS2, SLC6A8, INHBB, NFIA, CDH2, HSP90AB1, PPAN, RNASET2, SALL1, KMO, PURA, NBR1, KIF14, EEF1B2, RPL37, LGALS9, EIF4G3, MFSD2A, MORF4L2, FH, NDUFV1, TSPAN4, SRPK1, GSTM5, HAL,
SERPINB9, RASGRP1, RPL7, IFIH1, FUT8, SLC10A2, CA12, FSCN1, COL8A1, NF1, FCGR2A, RPS2, PTMA, VIP, GAS6, ID4, TRIP13, NADK2, CEP350, CCDC51, RNF149, QTRT1, MICAL1, EPM2AIP1, FIG4,
EARS2, ZMYM2, PDS5B, CCL19, TNFRSF25, RPA2, MPG, SOX11, ZEB2, ARPC1B, KDELR3, HSPB6, SERBP1, TIAL1, RAB27A, SRSF11, NPHS2, TROAP, POLE3, PTPRZ1, ARL6IP1, NMU, CNN2, ATG12, DEGS1,
WNT3A, DNAJC9, SNRPB, SLC35D1, MLLT3, IRF2, TNFRSF14, CSDE1, SPRY1, DLGAP5, H1-2, COL11A1, BMP6, GMNN, AHNAK, IFNGR1, TMEM267, MIR143, PAQR6, IQCB1, SLC10A4, SNORD22, PRKAR2B, NPC1, CACNA2D1,
STK11, DLG1, POLG, CYP17A1, CRIP1, TPM2, PER3, SCN5A, SCARB2, GZMB, POU2F1, ALDH3A2, NR5A2, GABRB3, TPM4, GLUD1, CRAT, GSTK1, LTB, SP7, PDK3, GTF2H5, CRKL, NUP210, BCL6B,
PRP4K, SCLY, AGPAT2, PAIP1, SRPRB, RETREG1, CRIM1, SACK1D, PALM2AKAP2, CLIP4, MT-CYB, DTX4, SEPHS1, RASA2, TFAP4, FOXF2, RPAIN, CEMIP, YTHDF2, MAP4K3, MAP4K5, DDX27, KLHL28, TCIM, RCHY1,
N4BP2, GRHL3, EIF2B1, SF3B3, SLC4A11, IL15RA, STMN3, ACACB, ACOT2, HLA-B, BASP1, ELL2, CSNK2A2, ETFB, PSMC3, LAPTM5, DNMT3A, NEDD4, GM2A, FGFR2, ABAT, CSF1R, POLE2, RCAN1, GTF2H1,
VAV2, FXR1, DOCK8, RAD54B, KNL1, ARHGAP26, PCYT1A, NPTX2, TBC1D4, RNF4, ESPN, SFXN4, TENT5C, SERPINA10, TFEC, HAO1, ACTN1, HNMT, TG, STAT5B, CAV2, NR1H2, ATP5MC1, ADIPOR2, FABP7

Gene list: Anemia
A reduction in the number of circulating erythrocytes or in the quantity of hemoglobin. (Experimental Factor Ontology, EFO_0004272)
Link: http://ctdbase.org/detail.go?type=disease&acc=MESH:D000740
